# SNCG

Organism: Homo sapiens
Source: miEAA, NPInter mature

microRNAs (16):
- hsa-miR-15b-3p
- hsa-miR-149-3p
- hsa-miR-1827
- hsa-miR-668-3p
- hsa-miR-1294
- hsa-miR-449a
- hsa-miR-34a-3p
- hsa-miR-195-3p
- hsa-miR-15a-3p
- hsa-miR-424-3p
- hsa-miR-92a-2-5p
- hsa-miR-449b-3p
- hsa-miR-16-1-3p
- hsa-miR-377-3p
- hsa-miR-34c-3p
- hsa-miR-497-3p
